GO term: 2-oxoglutarate-dependent dioxygenase activity
Species: Arabidopsis thaliana
Database: Gene Ontology annotations
Description: Catalysis of the reaction: A + 2-oxoglutarate + O2 = B + succinate + CO2. This is an oxidation-reduction (redox) reaction in which hydrogen or electrons are transferred from 2-oxoglutarate and one other donor, and one atom of oxygen is incorporated into each donor.
Identifier: GO:0016706
Synonyms: 2-oxoglutarate dioxygenase activity; oxidoreductase activity, acting on paired donors, with incorporation or reduction of molecular oxygen, 2-oxoglutarate as one donor, and incorporation of one atom each of oxygen into both donors
Parent terms: is a oxidoreductase activity, acting on paired donors, with incorporation or reduction of molecular oxygen; is a dioxygenase activity
Child terms with annotated genes: gibberellin 3-beta-dioxygenase activity (4); peptidyl-proline dioxygenase activity (15); histone H3R2 demethylase activity (1); histone H4R3 demethylase activity (1); histone H3K4me/H3K4me2/H3K4me3 demethylase activity (8); oxidative RNA demethylase activity (7); broad specificity oxidative DNA demethylase activity (5); flavanone 3-dioxygenase activity (2); gibberellin 2-beta-dioxygenase activity (9); gibberellin 20-oxidase activity (5); phytanoyl-CoA dioxygenase activity (1); histone H3K36 demethylase activity (1); histone H3K27me2/H3K27me3 demethylase activity (5); scopoletin 8-hydroxylase activity (1); histone H3K9me/H3K9me2 demethylase activity (2); histone H3K9me2/H3K9me3 demethylase activity (1); DNA N6-methyladenine demethylase activity (4)
Aspect: molecular function
Evidence codes: IBA biological aspect of ancestor; IDA direct assay; IEA electronic annotation; IMP mutant phenotype

Genes annotated directly (5):
- AT2G36690 (2-oxoglutarate (2OG) and Fe(II)-dependent oxygenase superfamily protein): enables, IDA PMID:29205921; IBA; IEA
- AT3G49630 (2-oxoglutarate (2OG) and Fe(II)-dependent oxygenase superfamily protein): enables, IDA PMID:38619227; IMP PMID:38619227; IBA; IEA
- AT3G12900 (2-oxoglutarate (2OG) and Fe(II)-dependent oxygenase superfamily protein): enables, IDA PMID:29361149
- DIN11 (2-oxoglutarate (2OG) and Fe(II)-dependent oxygenase superfamily protein): enables, IDA PMID:38619227; IMP PMID:38619227; IBA; IEA
- AT3G50210 (2-oxoglutarate (2OG) and Fe(II)-dependent oxygenase superfamily protein): enables, IDA PMID:38619227; IMP PMID:38619227; IBA; IEA

Genes annotated directly: enables, IBA (43):
ACO2, AOP1, AOP2, AT-P4H-1, AT1G12010, AT1G20270, AT1G52810, AT1G77330, AT1G80320, AT2G06960, AT2G38240, AT3G11180, AT3G28480, AT3G28490, AT3G45880, AT4G22870, AT4G25600, AT4G33910, AT4G35810, AT4G35820, AT5G05600, AT5G18900, AT5G19840, AT5G51310, AT5G66060,
DMR6, EFE, FLS1, FLS2, FLS3, FLS4, FLS5, FLS6, GA2OX6, GA2OX7, GA2OX8, JMJD5, JRG21, LBO1, LDOX, P4H13, P4H2, P4H5

Genes annotated directly: enables, IBA; IEA (10):
AT4G23340, AT1G52790, AT1G14120, AT1G15540, AOP3, AT5G63080, AT1G28030, AT1G52820, AT1G52800, AT4G16330

Genes annotated directly: enables, IEA (28):
- AT1G14130 (2-oxoglutarate (2OG) and Fe(II)-dependent oxygenase superfamily protein)
- AT1G17010 (2-oxoglutarate (2OG) and Fe(II)-dependent oxygenase superfamily protein)
- AT1G35190 (2-oxoglutarate (2OG) and Fe(II)-dependent oxygenase superfamily protein)
- AT1G48980 (2-oxoglutarate (2OG) and Fe(II)-dependent oxygenase superfamily protein)
- AT1G49390 (2-oxoglutarate (2OG) and Fe(II)-dependent oxygenase superfamily protein)
- AT1G68080 (2-oxoglutarate (2OG) and Fe(II)-dependent oxygenase superfamily protein)
- AT1G78550 (2-oxoglutarate (2OG) and Fe(II)-dependent oxygenase superfamily protein)
- AT2G30830 (2-oxoglutarate (2OG) and Fe(II)-dependent oxygenase superfamily protein)
- AT2G30840 (2-oxoglutarate (2OG) and Fe(II)-dependent oxygenase superfamily protein)
- AT2G44800 (2-oxoglutarate (2OG) and Fe(II)-dependent oxygenase superfamily protein)
- AT3G19000 (2-oxoglutarate (2OG) and Fe(II)-dependent oxygenase superfamily protein)
- AT3G19010 (2-oxoglutarate (2OG) and Fe(II)-dependent oxygenase superfamily protein)
- AT3G46480 (2-oxoglutarate (2OG) and Fe(II)-dependent oxygenase superfamily protein)
- AT3G46490 (2-oxoglutarate (2OG) and Fe(II)-dependent oxygenase superfamily protein)
- AT3G46500 (2-oxoglutarate (2OG) and Fe(II)-dependent oxygenase superfamily protein)
- AT3G47190 (2-oxoglutarate (2OG) and Fe(II)-dependent oxygenase superfamily protein)
- AT3G60290 (2-oxoglutarate (2OG) and Fe(II)-dependent oxygenase superfamily protein)
- AT4G02485 (2-oxoglutarate (2OG) and Fe(II)-dependent oxygenase superfamily protein)
- AT4G16765 (2-oxoglutarate (2OG) and Fe(II)-dependent oxygenase superfamily protein)
- AT4G25300 (2-oxoglutarate (2OG) and Fe(II)-dependent oxygenase superfamily protein)
- AT4G25310 (2-oxoglutarate (2OG) and Fe(II)-dependent oxygenase superfamily protein)
- AT4G36090 (oxidoreductase, 2OG-Fe(II) oxygenase family protein)
- AT5G12270 (2-oxoglutarate (2OG) and Fe(II)-dependent oxygenase superfamily protein)
- AT5G20400 (2-oxoglutarate (2OG) and Fe(II)-dependent oxygenase superfamily protein)
- AT5G20550 (2-oxoglutarate (2OG) and Fe(II)-dependent oxygenase superfamily protein)
- AT5G54000 (2-oxoglutarate (2OG) and Fe(II)-dependent oxygenase superfamily protein)
- AT5G58660 (2-oxoglutarate (2OG) and Fe(II)-dependent oxygenase superfamily protein)
- KUOX1 (KAR-UP oxidoreductase 1)

Shown not to apply (1):
- AT5G51880 (2-oxoglutarate (2OG) and Fe(II)-dependent oxygenase superfamily protein): enables, IBA

Further genes annotated to more specific terms (34):
ALKBH2, AT1G11780, AT1G63490, AT2G17970, AT2G38950, AT3G14140, AT3G14160, AT4G00990, AT4G02940, AT5G01780, AT5G46910, ATGA2OX1, ATGA2OX3, ELF6, F3H, FMO1, GA20OX1, GA20OX2, GA20OX3, GA20OX4, GA20OX5, GA2OX2, GA2OX4, GA3OX1, GA3OX2,
GA3OX3, GA3OX4, IBM1, JMJ14, JMJ18, MEE27, PAHX, PKDM7D, REF6
